HCC44_LUNG
Homo sapiens, Harmonizome dataset CCLE Cell Line Proteomics

Lung Adenocarcinoma cell line (Cancer Cell Line Encyclopedia)

Link: https://depmap.org/portal/cell_line/HCC44_LUNG
Set type: cell line
Association: gene-cell line associations by differential expression of genes across cell lines
Measurement: protein expression by mass spectrometry

Genes (326):
WNK2, NCK2, ALPP, AFTPH, PLEKHH3, KAT14, NEB, PTPN14, TIMM8A, EHD1, DCTN6, SASS6, DMXL1, HOXB9, INO80E, MMAB, LDB1, GPHRB, TMEM98, SMOC1, SUMO1, RALGAPA2, SS18L1, SOX9, PRKCZ,
PTPN18, APOE, USP38, PRSS8, MPRIP, DTX3L, ZNF706, SIVA1, NTHL1, PCDHGC3, CRYL1, SEPSECS, MKRN2, NR3C1, VAPB, EHMT1, CEMIP, TRIP10, PFN1, TNK2, GGPS1, ELOC, TTC27, STMN3, FIP1L1,
TIMM10, SETMAR, BCL7B, SEPTIN11, PRRC2C, NOTCH2, BAK1, SLC17A5, OPLAH, MSRA, NFIC, MFF, SYT7, FUBP1, GNG10, GCSH, SCD, ZMYM1, C17orf75, COG7, NOL4L, MAP4K4, PHB2, RAB30, CUL3,
FAR1, FUNDC2, TUBB3, DST, PHF3, POLA1, MTA1, TBC1D13, AP1G1, PLXND1, ARL15, ASCC1, SLC35F2, SRP54, SUOX, HPCAL4, WIZ, ELMO3, KDF1, ALG13, SCAI, TMX1, SCML2, SMC6, FABP4,
IQGAP1, PLIN3, TAOK3, UBE2C, NAA40, ZFTRAF1, PYGL, ATP1A1, BLOC1S6, MED31, LUM, SDCBP2, SKI, SNX16, LMTK2, NEFL, INTS8, SMG5, CBFA2T2, TRIM26, PRDX6, MGP, ACSM3, ZRANB2, TMEM248,
ADIRF, EEA1, UBE2Z, TMEM51, FAM111A, LCP1, STEAP4, FBXW11, TXNDC5, PTGR2, WDR3, DDX19A, DGKE, RPS6KC1, VKORC1, ZFX, RAB11FIP2, SEMA4D, CTPS2, WDR20, ATRN, BHLHE41, GALNT2, NSMAF, MICB,
PLA2G15, CDH2, NPRL2, GPI, KDM5C, SLC25A26, E2F3, NUSAP1, ZNF608, RASSF8, CNTROB, NPC1, PARP10, CAPZA2, ATIC, CRAT, LANCL1, OXCT1, C6orf89, RPL10, COX15, WDR73, NRGN, SYNCRIP, PPIB,
IFI35, TBC1D12, CSF1, SEC14L1, GNL3, IBA57, CNIH4, ING4, MARK2, KIF20A, ATP6V1B1, MSH2, SEC31A, KANK1, MRGBP, ISOC1, INPP1, EIF2B2, ACTL6A, CDC34, TP53BP1, HAUS7, EIF4G2, RRAGC, PLXNB3,
ZFYVE16, PTPRA, ATP6V1F, RPLP0, PDE8A, RAP2A, HADHB, CYP1B1, NCOA5, ABHD13, FAM20B, SUCLG1, SET, MCM5, SH2D2A, QSOX2, LMO7, ROBO1, DPY19L3, B4GALT7, FNTB, PTDSS1, MDN1, C14orf119, MTSS2,
AP1M2, DOLK, POLG, EPHB3, NUP88, GALNT1, SBNO1, TRIM37, STEAP2, ELK1, PAX9, TRIM24, PDCD6IP, PFKM, SCRN3, PATJ, TMEM231, BROX, OGA, SHROOM2, CADPS, MAP3K7, RRS1, SERPINC1, TPM3,
CDKN2AIP, BICRAL, RPS25, PIK3R1, LGALS9C, HLA-A, TGFB1, UGCG, DYNLRB1, ZC3H7B, ATXN2, SRGAP1, ELOVL1, APEX2, ZFYVE19, RAB4A, RP2, EPG5, IFT27, IWS1, PCBP3, TSPAN13, DMAC2, PEDS1, GGA2,
ABLIM2, TERF2IP, NOTCH3, NIN, MAP2K4, CCDC134, SNAPIN, VPS51, ATXN7L1, ABCB10, NUP210, TPT1, PPP4R3A, RUBCN, UQCRFS1, UTP15, MISP, LYAR, TENM2, KIAA0319L, CPSF6, RANBP9, PCOLCE, PHF14, BLTP3A,
KIF7, PSMB6, BIN1, PABPC1, IL13RA1, C2CD5, EFR3A, NME2, INTS12, CD276, MBD2, BDH2, RPS28, RHOA, PURG, CLMN, ATXN1, SS18, ARMH3, TOR1AIP1, RABGGTB, PSMD4, DRG2, EEF2K, NSF,
POLR1E
